microRNA set: GO0015175 neutral amino acid transmembrane transporter activity
Species: Mus musculus
Database: miEAA, miRWalk GO mature

microRNAs (7):
- mmu-miR-136-5p
- mmu-miR-15a-5p
- mmu-miR-17-5p
- mmu-miR-19b-3p
- mmu-miR-26a-5p
- mmu-miR-297a-5p
- mmu-miR-706
